RNA Polymerase III Transcription Termination
Homo sapiens, miEAA, miRPathDB Reactome mature

microRNAs (21):
- hsa-miR-1293
- hsa-miR-149-5p
- hsa-miR-1915-5p
- hsa-miR-200c-5p
- hsa-miR-223-3p
- hsa-miR-296-5p
- hsa-miR-302b-3p
- hsa-miR-3152-3p
- hsa-miR-331-3p
- hsa-miR-3651
- hsa-miR-3714
- hsa-miR-4483
- hsa-miR-4678
- hsa-miR-541-3p
- hsa-miR-550a-3p
- hsa-miR-626
- hsa-miR-654-5p
- hsa-miR-6876-3p
- hsa-miR-7160-3p
- hsa-miR-8057
- hsa-miR-92a-2-5p
